Organism: Homo sapiens
Source: CellMarker 2.0
Tissue: Large intestine
Condition: normal

Marker genes (327):
- TSPAN33: single-cell sequencing (PMID 29802404)
- LYZ: single-cell sequencing (PMID 29802404)
- SGK1: single-cell sequencing (PMID 29802404)
- NINJ2: single-cell sequencing (PMID 29802404)
- FCER1G: single-cell sequencing (PMID 29802404)
- CTSC: single-cell sequencing (PMID 29802404)
- ABI3: single-cell sequencing (PMID 29802404)
- SIGLEC1: single-cell sequencing (PMID 29802404)
- CFP: single-cell sequencing (PMID 29802404)
- LPCAT1: single-cell sequencing (PMID 29802404)
- KLHDC7B: single-cell sequencing (PMID 29802404)
- BCL2A1: single-cell sequencing (PMID 29802404)
- PLA2G7: single-cell sequencing (PMID 29802404)
- SNX20: single-cell sequencing (PMID 29802404)
- EOLA1: reported as CXorf40A; single-cell sequencing (PMID 29802404)
- MS4A7: single-cell sequencing (PMID 29802404)
- ACP5: single-cell sequencing (PMID 29802404)
- ICAM1: single-cell sequencing (PMID 29802404)
- IGSF6: single-cell sequencing (PMID 29802404)
- MFSD1: single-cell sequencing (PMID 29802404)
- C2: single-cell sequencing (PMID 29802404)
- CYTH4: single-cell sequencing (PMID 29802404)
- RAC2: single-cell sequencing (PMID 29802404)
- ZNF331: single-cell sequencing (PMID 29802404)
- LIPA: single-cell sequencing (PMID 29802404)
- CD84: single-cell sequencing (PMID 29802404)
- FGL2: single-cell sequencing (PMID 29802404)
- CYRIA: reported as FAM49A; single-cell sequencing (PMID 29802404)
- GPR34: single-cell sequencing (PMID 29802404)
- LYVE1: single-cell sequencing (PMID 29802404)
- RASSF5: single-cell sequencing (PMID 29802404)
- RHBDF2: single-cell sequencing (PMID 29802404)
- IKZF1 (IKAROS family zinc finger 1): single-cell sequencing (PMID 29802404)
- PPIF: single-cell sequencing (PMID 29802404)
- SLAMF7: single-cell sequencing (PMID 29802404)
- METRNL: single-cell sequencing (PMID 29802404)
- LPAR6: single-cell sequencing (PMID 29802404)
- NFKBIE: single-cell sequencing (PMID 29802404)
- CSF3R: single-cell sequencing (PMID 29802404)
- ADGRG5: single-cell sequencing (PMID 29802404)
- PGD: single-cell sequencing (PMID 29802404)
- SNX10: single-cell sequencing (PMID 29802404)
- CLEC4G: single-cell sequencing (PMID 29802404)
- PRMT9: single-cell sequencing (PMID 29802404)
- PLEK: single-cell sequencing (PMID 29802404)
- IL1R2: single-cell sequencing (PMID 29802404)
- NFAM1: single-cell sequencing (PMID 29802404)
- NLRP3: single-cell sequencing (PMID 29802404)
- EIF4A3: single-cell sequencing (PMID 29802404)
- HLA-DMA: single-cell sequencing (PMID 29802404)
- NCKAP1L: single-cell sequencing (PMID 29802404)
- IL1B: single-cell sequencing (PMID 29802404)
- CLEC7A: single-cell sequencing (PMID 29802404)
- HLA-DMB: single-cell sequencing (PMID 29802404)
- SNN: single-cell sequencing (PMID 29802404)
- NCF1: single-cell sequencing (PMID 29802404)
- ABCA1: single-cell sequencing (PMID 29802404)
- IL1A: single-cell sequencing (PMID 29802404)
- CD40: single-cell sequencing (PMID 29802404)
- CTSZ: single-cell sequencing (PMID 29802404)
- GLA: single-cell sequencing (PMID 29802404)
- ARHGDIB: single-cell sequencing (PMID 29802404)
- SLC35F6: single-cell sequencing (PMID 29802404)
- SPPL2A (signal peptide peptidase like 2A): single-cell sequencing (PMID 29802404)
- ADA2: reported as CECR1; single-cell sequencing (PMID 29802404)
- STX11 (syntaxin 11): single-cell sequencing (PMID 29802404)
- LYN: single-cell sequencing (PMID 29802404)
- IL4I1: single-cell sequencing (PMID 29802404)
- ZNF267: single-cell sequencing (PMID 29802404)
- LY86: single-cell sequencing (PMID 29802404)
- WDFY4: single-cell sequencing (PMID 29802404)
- LAPTM5: single-cell sequencing (PMID 29802404)
- IFI30: single-cell sequencing (PMID 29802404)
- BIRC3: single-cell sequencing (PMID 29802404)
- TLR2: single-cell sequencing (PMID 29802404)
- SH2B3: single-cell sequencing (PMID 29802404)
- UAP1L1: single-cell sequencing (PMID 29802404)
- FLI1: single-cell sequencing (PMID 29802404)
- FCGR2A: single-cell sequencing (PMID 29802404)
- CALHM6: reported as FAM26F; single-cell sequencing (PMID 29802404)
- CXCL8: single-cell sequencing (PMID 29802404)
- HMOX1: single-cell sequencing (PMID 29802404)
- LST1: single-cell sequencing (PMID 29802404)
- FPR1: single-cell sequencing (PMID 29802404)
- GPR65: single-cell sequencing (PMID 29802404)
- CCDC134: single-cell sequencing (PMID 29802404)
- RUBCNL: reported as KIAA0226L; single-cell sequencing (PMID 29802404)
- SPIC: single-cell sequencing (PMID 29802404)
- SGPP1 (sphingosine-1-phosphate phosphatase 1): single-cell sequencing (PMID 29802404)
- PTPRC: single-cell sequencing (PMID 29802404)
- KYNU (kynureninase): single-cell sequencing (PMID 29802404)
- DUSP6: single-cell sequencing (PMID 29802404)
- FYB1: reported as FYB; single-cell sequencing (PMID 29802404)
- GFRA2: single-cell sequencing (PMID 29802404)
- CLEC2B: single-cell sequencing (PMID 29802404)
- RILPL2: single-cell sequencing (PMID 29802404)
- FCGR3A: single-cell sequencing (PMID 29802404)
- GATM: single-cell sequencing (PMID 29802404)
- ICAM4: single-cell sequencing (PMID 29802404)
- HCAR3: single-cell sequencing (PMID 29802404)
- ATF5: single-cell sequencing (PMID 29802404)
- CD300E: single-cell sequencing (PMID 29802404)
- CIMAP1B: single-cell sequencing (PMID 29802404)
- C5AR1 (complement C5a receptor 1): single-cell sequencing (PMID 29802404)
- APOBEC3A: single-cell sequencing (PMID 29802404)
- MCOLN1: single-cell sequencing (PMID 29802404)
- PLAUR: single-cell sequencing (PMID 29802404)
- MANBA: single-cell sequencing (PMID 29802404)
- LYPD3: single-cell sequencing (PMID 29802404)
- HAVCR2: single-cell sequencing (PMID 29802404)
- TNFAIP2: single-cell sequencing (PMID 29802404)
- GBP5: single-cell sequencing (PMID 29802404)
- CD209: single-cell sequencing (PMID 29802404)
- MMP9: single-cell sequencing (PMID 29802404)
- AOAH: single-cell sequencing (PMID 29802404)
- ITGB2: single-cell sequencing (PMID 29802404)
- MTHFD2: single-cell sequencing (PMID 29802404)
- CD33: single-cell sequencing (PMID 29802404)
- PLIN2 (perilipin 2): single-cell sequencing (PMID 29802404)
- CEBPB: single-cell sequencing (PMID 29802404)
- COTL1: single-cell sequencing (PMID 29802404)
- INHBA: single-cell sequencing (PMID 29802404)
- GPR137B: single-cell sequencing (PMID 29802404)
- CD74: single-cell sequencing (PMID 29802404)
- IRF8: single-cell sequencing (PMID 29802404)
- NCF4 (neutrophil cytosolic factor 4): single-cell sequencing (PMID 29802404)
- LILRB4: single-cell sequencing (PMID 29802404)
- CXCL3: single-cell sequencing (PMID 29802404)
- ST3GAL5: single-cell sequencing (PMID 29802404)
- CD300A: single-cell sequencing (PMID 29802404)
- HLA-DPB1: single-cell sequencing (PMID 29802404)
- TYROBP: single-cell sequencing (PMID 29802404)
- ADCY9: single-cell sequencing (PMID 29802404)
- NAIP: single-cell sequencing (PMID 29802404)
- SLC15A3: single-cell sequencing (PMID 29802404)
- C1QB: single-cell sequencing (PMID 29802404)
- CD86: single-cell sequencing (PMID 29802404)
- SIGLEC11: single-cell sequencing (PMID 29802404)
- NR4A2: single-cell sequencing (PMID 29802404)
- PACC1: reported as TMEM206; single-cell sequencing (PMID 29802404)
- FAM110A (family with sequence similarity 110 member A): single-cell sequencing (PMID 29802404)
- IFNGR1: single-cell sequencing (PMID 29802404)
- CXCL9: single-cell sequencing (PMID 29802404)
- CD48: single-cell sequencing (PMID 29802404)
- SOD2: single-cell sequencing (PMID 29802404)
- NCF2: single-cell sequencing (PMID 29802404)
- ATP1B3: single-cell sequencing (PMID 29802404)
- ACTRT3: single-cell sequencing (PMID 29802404)
- THBD: single-cell sequencing (PMID 29802404)
- RIPOR1: reported as FAM65A; single-cell sequencing (PMID 29802404)
- MAF: single-cell sequencing (PMID 29802404)
- IL10: single-cell sequencing (PMID 29802404)
- SLA: single-cell sequencing (PMID 29802404)
- RIPK2: single-cell sequencing (PMID 29802404)
- GPR132: single-cell sequencing (PMID 29802404)
- HLA-DQA1: single-cell sequencing (PMID 29802404)
- F13A1: single-cell sequencing (PMID 29802404)
- CXCL10: single-cell sequencing (PMID 29802404)
- DOCK2: single-cell sequencing (PMID 29802404)
- ADAP2: single-cell sequencing (PMID 29802404)
- ITGB2-AS1: single-cell sequencing (PMID 29802404)
- HLA-DRB1: single-cell sequencing (PMID 29802404)
- C1QA: single-cell sequencing (PMID 29802404)
- CPVL: single-cell sequencing (PMID 29802404)
- GMFG: single-cell sequencing (PMID 29802404)
- PTPRE: single-cell sequencing (PMID 29802404)
- TNFSF13B: single-cell sequencing (PMID 29802404)
- DNAJA4: single-cell sequencing (PMID 29802404)
- EVI2B: single-cell sequencing (PMID 29802404)
- FAM168A: single-cell sequencing (PMID 29802404)
- FERMT3: single-cell sequencing (PMID 29802404)
- HCAR2: single-cell sequencing (PMID 29802404)
- HCLS1: single-cell sequencing (PMID 29802404)
- SLC7A5: single-cell sequencing (PMID 29802404)
- CCR1: single-cell sequencing (PMID 29802404)
- DOK2: single-cell sequencing (PMID 29802404)
- PLCG2: single-cell sequencing (PMID 29802404)
- HLA-DQB1 (major histocompatibility complex, class II, DQ beta 1): single-cell sequencing (PMID 29802404)
- DAB2: single-cell sequencing (PMID 29802404)
- LINC00996: single-cell sequencing (PMID 29802404)
- FES: single-cell sequencing (PMID 29802404)
- TNFAIP3: single-cell sequencing (PMID 29802404)
- SLC8B1: single-cell sequencing (PMID 29802404)
- CXCL2: single-cell sequencing (PMID 29802404)
- NPL: single-cell sequencing (PMID 29802404)
- CD68: single-cell sequencing (PMID 29802404)
- RASGEF1B: single-cell sequencing (PMID 29802404)
- CD53: single-cell sequencing (PMID 29802404)
- LILRB1: single-cell sequencing (PMID 29802404)
- LAT2: single-cell sequencing (PMID 29802404)
- ITGAM: single-cell sequencing (PMID 29802404)
- ATP11A (ATPase phospholipid transporting 11A): single-cell sequencing (PMID 29802404)
- ARL4C: single-cell sequencing (PMID 29802404)
- SPI1: single-cell sequencing (PMID 29802404)
- MS4A4A: single-cell sequencing (PMID 29802404)
- MS4A6A: single-cell sequencing (PMID 29802404)
- NDST2: single-cell sequencing (PMID 29802404)
- DNASE1L3: single-cell sequencing (PMID 29802404)
- GGTA1: reported as GGTA1P; single-cell sequencing (PMID 29802404)
- GM2A: single-cell sequencing (PMID 29802404)
- LOC100130476: single-cell sequencing (PMID 29802404)
- NCF1B: single-cell sequencing (PMID 29802404)
- CD83: single-cell sequencing (PMID 29802404)
- GPSM3: single-cell sequencing (PMID 29802404)
- SLC1A4: single-cell sequencing (PMID 29802404)
- TRAF1: single-cell sequencing (PMID 29802404)
- ADCY7: single-cell sequencing (PMID 29802404)
- TNFRSF1B: single-cell sequencing (PMID 29802404)
- PIK3AP1: single-cell sequencing (PMID 29802404)
- TPP1: single-cell sequencing (PMID 29802404)
- SETMAR: reported as Mar1; single-cell sequencing (PMID 29802404)
- CD163: single-cell sequencing (PMID 29802404)
- WDFY2: single-cell sequencing (PMID 29802404)
- MRC1: single-cell sequencing (PMID 29802404)
- PLCB2: single-cell sequencing (PMID 29802404)
- LGMN: single-cell sequencing (PMID 29802404)
- SLC25A37: single-cell sequencing (PMID 29802404)
- TLR4 (toll like receptor 4): single-cell sequencing (PMID 29802404)
- HPGDS (hematopoietic prostaglandin D synthase): single-cell sequencing (PMID 29802404)
- NR4A3: single-cell sequencing (PMID 29802404)
- SLAMF8: single-cell sequencing (PMID 29802404)
- PFKFB3: single-cell sequencing (PMID 29802404)
- CD14: single-cell sequencing (PMID 29802404)
- LCP2 (lymphocyte cytosolic protein 2): single-cell sequencing (PMID 29802404)
- LOC729732: single-cell sequencing (PMID 29802404)
- RIC1: single-cell sequencing (PMID 29802404)
- IL1RN: single-cell sequencing (PMID 29802404)
- INPP5D: single-cell sequencing (PMID 29802404)
- ABRAXAS2: reported as FAM175B; single-cell sequencing (PMID 29802404)
- JMY (junction mediating and regulatory protein, p53 cofactor): single-cell sequencing (PMID 29802404)
- FGD2 (FYVE, RhoGEF and PH domain containing 2): single-cell sequencing (PMID 29802404)
- FCGR1A: single-cell sequencing (PMID 29802404)
- SECTM1: single-cell sequencing (PMID 29802404)
- NSMAF: single-cell sequencing (PMID 29802404)
- AIF1: single-cell sequencing (PMID 29802404)
- HLA-DPA1: single-cell sequencing (PMID 29802404)
- CSF1R: single-cell sequencing (PMID 29802404)
- STAB1: single-cell sequencing (PMID 29802404)
- GNL3 (G protein nucleolar 3): single-cell sequencing (PMID 29802404)
- RGS19: single-cell sequencing (PMID 29802404)
- MPEG1: single-cell sequencing (PMID 29802404)
- RNF144B: single-cell sequencing (PMID 29802404)
- ABCG1: single-cell sequencing (PMID 29802404)
- VAV1: single-cell sequencing (PMID 29802404)
- FMNL1: single-cell sequencing (PMID 29802404)
- CXCL16: single-cell sequencing (PMID 29802404)
- ARRB2: single-cell sequencing (PMID 29802404)
- VPS9D1: single-cell sequencing (PMID 29802404)
- TFEC: single-cell sequencing (PMID 29802404)
- LCP1: single-cell sequencing (PMID 29802404)
- FLJ32255: single-cell sequencing (PMID 29802404)
- HLA-DRA: single-cell sequencing (PMID 29802404)
- EYA2: single-cell sequencing (PMID 29802404)
- CTSL: single-cell sequencing (PMID 29802404)
- SLC23A2: single-cell sequencing (PMID 29802404)
- METAP1D: single-cell sequencing (PMID 29802404)
- CXCR4: single-cell sequencing (PMID 29802404)
- HCST: single-cell sequencing (PMID 29802404)
- CCL4: single-cell sequencing (PMID 29802404)
- CD4: single-cell sequencing (PMID 29802404)
- CCL3: single-cell sequencing (PMID 29802404)
- SFMBT2: single-cell sequencing (PMID 29802404)
- IPMK (inositol polyphosphate multikinase): single-cell sequencing (PMID 29802404)
- NINJ1: single-cell sequencing (PMID 29802404)
- CD180: single-cell sequencing (PMID 29802404)
- SRGN: single-cell sequencing (PMID 29802404)
- PLAU: single-cell sequencing (PMID 29802404)
- PTAFR (platelet activating factor receptor): single-cell sequencing (PMID 29802404)
- CMKLR1: single-cell sequencing (PMID 29802404)
- CASP1: single-cell sequencing (PMID 29802404)
- PLXNC1: single-cell sequencing (PMID 29802404)
- SAMSN1: single-cell sequencing (PMID 29802404)
- LSP1: single-cell sequencing (PMID 29802404)
- CLEC10A: single-cell sequencing (PMID 29802404)
- HCK: single-cell sequencing (PMID 29802404)
- OSM: single-cell sequencing (PMID 29802404)
- DUSP2: single-cell sequencing (PMID 29802404)
- CREG1: single-cell sequencing (PMID 29802404)
- CHI3L1: single-cell sequencing (PMID 29802404)
- LILRB2: single-cell sequencing (PMID 29802404)
- RUNX3: single-cell sequencing (PMID 29802404)
- C1QC: single-cell sequencing (PMID 29802404)
- IL23A: single-cell sequencing (PMID 29802404)
- PDE4B: single-cell sequencing (PMID 29802404)
- WIPF1: single-cell sequencing (PMID 29802404)
- UCP2 (uncoupling protein 2): single-cell sequencing (PMID 29802404)
- BTK: single-cell sequencing (PMID 29802404)
- KIAA0930: single-cell sequencing (PMID 29802404)
- LMO2: single-cell sequencing (PMID 29802404)
- OGFRL1: single-cell sequencing (PMID 29802404)
- RAP2B: single-cell sequencing (PMID 29802404)
- EDEM1: single-cell sequencing (PMID 29802404)
- WAS: single-cell sequencing (PMID 29802404)
- CYBB: single-cell sequencing (PMID 29802404)
- NAMPT: single-cell sequencing (PMID 29802404)
- CORO7: single-cell sequencing (PMID 29802404)
- PRKCB: single-cell sequencing (PMID 29802404)
- RSAD2: single-cell sequencing (PMID 29802404)
- TBXAS1 (thromboxane A synthase 1): single-cell sequencing (PMID 29802404)
- NUFIP1: single-cell sequencing (PMID 29802404)
- SLCO2B1: single-cell sequencing (PMID 29802404)
- PELI1: single-cell sequencing (PMID 29802404)
- HSPA6 (heat shock protein family A (Hsp70) member 6): single-cell sequencing (PMID 29802404)
- CNEP1R1: single-cell sequencing (PMID 29802404)
- EBI3: single-cell sequencing (PMID 29802404)
- MAFB: single-cell sequencing (PMID 29802404)
- UVRAG: single-cell sequencing (PMID 29802404)
- LILRB5: single-cell sequencing (PMID 29802404)
- MERTK: single-cell sequencing (PMID 29802404)
- TNF: single-cell sequencing (PMID 29802404)
- SLC9A9: single-cell sequencing (PMID 29802404)
- CSF2RB: single-cell sequencing (PMID 29802404)
- ATP6AP1-DT: single-cell sequencing (PMID 29802404)
- SLC37A2: single-cell sequencing (PMID 29802404)
- CR1: single-cell sequencing (PMID 29802404)
- SLFN11 (schlafen family member 11): single-cell sequencing (PMID 29802404)
- IRS2: single-cell sequencing (PMID 29802404)
- STK26: single-cell sequencing (PMID 29802404)
- BABAM2-AS1: single-cell sequencing (PMID 29802404)
- ATP6V1B2: single-cell sequencing (PMID 29802404)
- CD37: single-cell sequencing (PMID 29802404)
- RNASE6: single-cell sequencing (PMID 29802404)
- PTGS2: single-cell sequencing (PMID 29802404)
- GNPDA1: single-cell sequencing (PMID 29802404)
- ITGAX: single-cell sequencing (PMID 29802404)
- LOC100130357: single-cell sequencing (PMID 29802404)
- CD163L1: single-cell sequencing (PMID 29802404)

Cell type: Paneth cell, Large intestine
Cell Ontology: CL:0000510
Papers: Tracing the temporal-spatial transcriptome landscapes of the human fetal digestive tract using single-cell RNA-sequencing. Nature cell biology 2018 (PMID 29802404)
